# PK-45H

Organism: Homo sapiens
Source: Enrichr library DepMap WG CRISPR Screens Broad CellLines 2019
Set type: genes whose CRISPR knockout reduces the fitness of a cancer cell line
Resource: https://depmap.org/

Genes (262):
AAAS, ABCB10, ABCG1, ABHD17A, ACLY, ACOT12, ACTR3, ACTR5, ADAM11, ADAT3, AHCYL1, AMER2, ANKRD17, ARHGAP23, ARHGEF7, ARID1A, ARID2, ARMC6, ARPC2, ASF1A, ASIC1, ATF7IP, ATP23, ATP5F1A, ATP5PB,
ATXN7L3, BICDL2, BRD8, BRMS1, BTF3, C12orf56, C16orf86, C3orf38, C6orf15, CA5A, CA7, CABP4, CARM1, CBFB, CCDC106, CCDC137, CCDC144A, CCDC184, CCDC51, CCND3, CD2BP2, CDK12, CEP152, CIMIP2A, CLK2,
CMIP, COG6, COP1, COQ5, COX19, CPAMD8, CRK, CS, CSDE1, CTAGE9, CTC1, CTDNEP1, DAZAP1, DCPS, DDX39B, DET1, DHX29, DLG5, DNAJA1, DNMT1, DPH1, DPH2, DPPA5, DTX2, EAF1,
EFR3A, EIF3J, ELMO2, ELOF1, ELOVL1, EPS8L3, ESPN, FABP5, FBXO28, FCGR1BP, FECH, FIS1, FLII, FLT3, GABPB1, GATAD2A, GATC, GGNBP2, GGT1, GNAI2, GNB1, GOLGA6L10, GOLGA6L6, GPR179, GPRIN2,
GTF3C3, GTSE1, H3-3B, HAPLN2, HOMER3, HOXD11, HS6ST1, IGSF3, ILK, INO80B, INTS12, IPO5, IPPK, ISYNA1, ITGA4, ITGAV, ITGB5, KCNA10, KCTD10, KDSR, KHSRP, KIF20A, KMT2D, KNTC1, KRAS,
KRT17, KRT79, KRT86, KRTAP4-7, KRTAP9-4, LCE1E, LEMD2, LIAS, LIG3, LIMS1, LSM10, LTBP3, MAD2L1BP, MAP1LC3B, MATR3, MED15, MED16, MED24, MED25, MEN1, MEX3A, MRM2, MRPL23, MRPL24, MRPL51,
MSL1, MTRNR2L1, MUS81, MXRA7, MYB, MZF1, NCOA5, NDUFS8, NISCH, NMNAT1, NPIPB6, NPM3, NTF3, NUFIP1, NUP50, NXT1, OPA1, OR1E2, OR2A4, OR4N2, OR6C6, OVCA2, PAN2, PARVA, PAXIP1,
PCED1B, PDS5A, PHF23, PI4KB, PLA2G4D, PLEKHN1, PLGLB2, POLG, PPHLN1, PPIAL4D, PRODH2, PRPF39, PTDSS1, PYGM, RAB10, RAB14, RBM15, RBM4, RER1, RHOA, RNASEH2A, RPUSD3, RSU1, SAMD4A, SCAF4,
SERF2, SLBP, SLC16A5, SLC2A1, SLC35G3, SLC35G6, SLC39A10, SLC4A5, SLMAP, SMARCA5, SMG8, SNRPA, SP5, SRRD, SSBP4, STK11, STXBP1, SUGP2, SUOX, SYNCRIP, TAF1A, TAF3, TAF4, TAMALIN, TARBP2,
TBC1D28, TEAD4, TIPARP, TM7SF2, TMEM127, TMT1A, TNS3, TREML2, TRIM28, TRIM49C, TRIO, TRIT1, TRNAU1AP, TSC22D2, TUBD1, TULP1, TWF1, UBA6, UBE2J2, UBE2O, UBE2Z, UCHL5, UMPS, USP1, VPS4A,
WDR48, WWTR1, XRCC1, XYLT2, YTHDF2, ZBTB39, ZBTB7A, ZC3H10, ZDHHC11, ZEB1, ZNF629, ZPBP2
